Highly expressed in Fibroblast dermal
Rattus norvegicus, miEAA, Cellular miRNAome Highly expressed mature

microRNAs (9):
- rno-let-7c-5p
- rno-miR-10a-5p
- rno-miR-10b-5p
- rno-miR-143-3p
- rno-miR-191a-5p
- rno-miR-21-5p
- rno-miR-22-3p
- rno-miR-222-3p
- rno-miR-92a-3p
